M14 metallocarboxypeptidases (M14P)
Drosophila melanogaster, FlyBase gene groups

Identifier: FBgg0001423
Parent terms: subgroup of Metallopeptidases (MPEPT); subgroup of Peptidase family m14 (M14)

Members (21):
- CG12374 (uncharacterized protein)
- CG14820 (uncharacterized protein)
- CG17633 (uncharacterized protein)
- CG18417 (uncharacterized protein)
- CG18585 (uncharacterized protein)
- CG2915 (uncharacterized protein)
- CG3097 (uncharacterized protein)
- CG31019 (uncharacterized protein)
- CG3108 (uncharacterized protein)
- CG32379 (uncharacterized protein)
- CG4017 (uncharacterized protein)
- CG4408 (uncharacterized protein)
- CG4678 (uncharacterized protein)
- CG7025 (uncharacterized protein)
- CG8539 (uncharacterized protein)
- CG8560 (uncharacterized protein)
- CG8562 (uncharacterized protein)
- CG8563 (uncharacterized protein)
- CG8564 (uncharacterized protein)
- Nna1 (Nna1 carboxypeptidase)
- svr (silver)
